Regulator: HAND2 (heart and neural crest derivatives expressed 2)
Organism: Homo sapiens
Source: RegNetwork

Targets (16):
CENPB, COPS5, DBH, EP300, GATA4, HAND1, HAND2, HEY2, HEYL, NPM1, NPPA, PHOX2A, PPP2R5D, PRKACA, PRKCA, TCF3
